superficial stratum of r6BI
Mus musculus (genes given as human orthologs), Harmonizome dataset Allen Brain Atlas Adult Mouse Brain Tissue Gene Expression Profiles

Set type: tissue
Association: gene-tissue associations by differential expression of gene across tissues
Measurement: gene expression by in situ hybridization

High expression (1406):
PPOX, TMEM17, PYCR2, ZNF189, CHST6, DNAL1, SNX30, PKNOX1, FASTK, DNASE1, PIN4, ALX1, NACC1, NXPH2, SGPP1, USP40, PCDHGA2, ATL1, CLPX, TRAT1, UMODL1, GORASP2, PCDHGA11, BCL2L1, CRBN,
GADD45GIP1, ISOC1, ATP5MJ, DUS4L, PSMA8, RNF224, APOB, SLC16A12, MYF5, NME4, CMSS1, OTOP1, BANF2, SLC12A3, ZCWPW1, DMTF1, TUBB3, EHMT1, BPIFB4, TSHR, POLR2A, SLC16A6, PSMA5, RPS27A, MAGED1,
UCP3, DAPK3, GTSE1, CDA, EIF4A3, ZNF208, SHQ1, PGRMC2, LOC730159, ABHD10, RHOT1, BYSL, YJU2B, IL33, SACK1C, GALNT1, SMPDL3B, KLF2, FBXL7, MITF, CYTH2, SMIM12, ACTR5, ZNF503, IRAK1BP1,
KCNMB2, CLPTM1, FAN1, FOXA3, CENPQ, GPR45, TMEM54, PHB1, SNX27, WASHC5, ACSL3, GALNTL5, ARL13A, DOK1, GIGYF2, DCAF8, RAB29, PCNX3, RNF14, HNMT, NCS1, COPS7A, TMEM50A, BEND3, KPLCE,
MRPL54, FAM228B, C10orf62, FBXO41, MRGPRE, ARL5A, KLF7, RFX6, VN1R4, SH3RF3, DCAF10, PPP1R13B, PPP2R5E, MSH2, PCYOX1, GRAMD2B, ZNF622, FDFT1, MAPK9, ELAPOR2, SLC35F2, ZNF471, PCDHB1, PARPBP, NDST2,
HDAC10, CDC50B, ENPP5, RPL23, CHPF2, TRAF3, TEX2, KPNA7, SPN, RIC3, SNN, POT1, ARPC1B, MAB21L2, SDR42E1, ERH, CCDC25, SAE1, TFB1M, UPK1B, HAO2, CLASP1, SNAP29, JAK2, NFATC3,
RAP1GAP, SLAMF1, MKNK2, SYCE2, PI4K2B, FBXO17, TRMT13, TJP3, EIF4EBP3, RTL3, EPPK1, MGAT4B, OR10J5, CFAP68, ALDH1A3, SPRYD4, DBNL, GPHB5, MCAM, WDR1, OCM, ZFP91, SPTSSA, ANKRD13D, DMAC2L,
DYNC1LI2, TSTD2, SORD, DAAM1, ABAT, CCR4, JUN, ZNF341, EPRS1, WDR45, EMP2, PRPF18, SMURF1, RNF222, SLC38A10, SFRP4, TLN1, LILRB3, CLCN6, USP48, ST6GALNAC4, SAMD15, PLEKHM1, UGCG, OR1M1,
C19orf18, SCTR, ZBTB21, CIB2, CPXM1, MCM3, LETM2, REL, MYO6, ELAVL1, KLHL26, CREB3, NUDT22, PGCKA1, TAS2R38, METTL21C, MAP4K5, FSIP2, KLHL15, IL1B, ATP5PB, PLEKHG4, SEPTIN4, FKBP3, KGD4,
ECHS1, EIF3J, IL4I1, CCDC125, RRAGC, PKNOX2, AGR2, COPS7B, TFPI, HSPA4L, SEMA4F, SURF1, CDC25A, ZNRD2, HAUS2, EPHB4, DYTN, TMPRSS7, CDC16, TTBK1, AARSD1, NSDHL, PRODH2, PFN1, MKI67,
GALC, C9orf85, ELOC, HLX, GTF3C6, TNFSF18, HSPA12B, IGF1, CCDC38, TCTA, MED18, PSMC2, GSX2, CCDC8, PSME1, HSD17B14, ZFX, MRFAP1, OASL, MMEL1, KCTD5, TUBA3E, CBX8, RBM19, DRG2,
ASNSD1, OMG, MINDY1, DIS3L, APLP1, SC5D, NDUFV1, DNAAF19, LRP2, PDCD6, HERC6, SNCG, ATPAF2, MOK, VSTM4, RBM4B, RBBP5, MSH5, GSTP1, ZNF641, SERINC3, BRCA2, HPX, OR1D2, CHCHD10,
MUC20, TMEM14C, KCNH8, PSKH1, RPL13A, PRRG4, DDB2, PSME3IP1, EXOC4, OR10C1, PSMB7, ATP8A2, PLSCR3, LY6G5C, IFI16, C19orf47, PHOX2A, ANKLE1, POPDC2, COXFA4, ATOX1, SLU7, DDX24, CCT5, UTP3,
SCN7A, PLIN4, INHBC, STUB1, CUL5, LOC100505478, ARHGEF1, SCPEP1, CARMIL2, UBE2N, MYBL2, SLC25A11, HDAC11, CAB39, AKAP3, NCKIPSD, ACACA, KRCC1, FCHO2, C16orf78, HMBOX1, CTF1, CCS, PITHD1, TGFBR3,
QNG1, BTNL9, GAS2L3, SPINT4, CCT3, PIK3AP1, BPHL, HGS, BIN3, SAXO1, HMGB4, MGARP, CUEDC2, LIMA1, MTREX, RPS28, EIF3K, FDPS, CCDC97, MRPL36, IP6K3, DAP3, CCDC110, RCBTB2, HEMK2,
TRAPPC4, ZNF879, TRMT10B, WDR18, PRAF2, AARD, ADPRH, PASK, TMEM171, PHYKPL, COX6B1, TNNI3K, ESD, SGCB, SLC15A3, HS6ST2, GTPBP4, TAS2R4, SPOCK2, STRIP1, SCARB2, CDKL1, PEAR1, ZBTB6, NHERF2,
SH3BGRL3, APOO, NRAP, FECH, SHCBP1, TUBA1B, FRMD4B, NT5C3A, CEP95, LYRM4, LRP2BP, COL19A1, TAFA5, ETFDH, TAS2R41, ZNF263, PCYT1B, RGS7, SUCLG1, GTF2E1, NACA, BORCS8, PSMC1, GTPBP8, PNPLA6,
P2RX4, COA4, RNASE2, ELOVL6, DYNLRB1, PHLDA1, ZFP3, CYP7A1, FSIP1, RANBP1, VWA5B1, RAMP2, ENDOD1, SLC51B, EGF, SH2D3C, HMX1, C12orf43, RPL28, TMCO4, DAD1, RWDD4, ANLN, SLC6A18, STX19,
KRT6B, SNX19, LMOD2, ACSM4, HSPE1, RAB3GAP2, PGAM1, CD3E, UBE2A, EML6, LYZL6, LIMK2, SIGLEC8, ZSWIM7, MOSPD3, AKAP11, LRRC27, GAS2L1, FAM163A, IRF7, ARHGAP42, FBXO44, PPP1R27, RBM38, MSANTD3,
HMX3, MMP3, GPR155, AIF1, LRRC8D, PLA2G4A, OGFOD3, TMEM37, LTA4H, EMILIN3, CUL4A, PSME3, SUCLA2, TMEM143, COPB2, ABLIM2, PDZD7, SPACA9, BNIPL, AWAT1, SGO2, PAK1IP1, PRPSAP1, ARHGAP12, RTRAF,
JAML, TMEM205, HMGXB3, LYSMD3, NRBP1, PHF2, MGP, POF1B, ITGA10, SEC16A, THTPA, HSPD1, ALDH5A1, NAP1L3, IRGM, GBX2, PRDM5, LMNTD2, RND1, EDIL3, ABRAXAS2, CLUH, ACAT1, CELA1, CAST,
FRS3, CAMSAP3, RMND5A, PHGDH, MRPL58, SPR, VPS35L, RYK, MEA1, FMNL3, TSTD1, FAM170B, SCAP, LRPAP1, COL6A6, PSAPL1, FAM162A, PSMB10, ACSL1, HACD1, FERMT1, DNAJC21, AICDA, MCPH1, KATNA1,
TRAF7, ALKBH2, RER1, AP1G1, PRDM10, ZSCAN29, ZCCHC17, PRPF3, SUGT1, IP6K2, PHB2, PIP4P1, ARL2BP, TMEM170A, SLC25A42, IQSEC1, DRAM2, C6orf136, NDUFAF2, RNF13, DRC10, FIBIN, SYF2, S100A10, ATP6AP2,
BBS5, PDE8A, ORC3, GMNC, KCNJ16, LPXN, TMEM169, DDX27, YWHAH, ZNF750, FSHB, GYS1, BCAS3, EIF2S3, SUMO1, COG4, IGF2R, TSSK1B, TMEM60, QPRT, AGO3, STK38L, NPC1L1, SOAT2, NDUFA2,
SPATA7, ADPGK, AIFM2, CD164L2, KIF13A, MICALL2, GARNL3, ZDHHC4, ACAD8, SRP68, ILRUN, PPCS, PIP5KL1, ATP6V1E1, LRBA, CNN1, NADK2, OLIG3, TAF5L, PPP2R5D, ANKRD44, KPTN, IRAK3, RNF6, LGR5,
AKNAD1, GRIPAP1, SCN10A, DAND5, TAS2R39, MBP, FMC1, BABAM1, MID1, MMP28, AQP11, NDUFV2, LCORL, SUFU, NOC3L, SUSD2, CC2D1B, NFE2L1, UBA3, PSMD7, GPR82, ARID4B, FUT4, TRIM24, TPCN2,
TMEM192, UPF1, LUM, CCNE2, COL9A1, SOX5, USP54, ADAMTS10, MZT2A, ANAPC2, FAM209B, EVI2B, TYW5, OLIG1, NR1H2, ENTPD6, TTLL7, COL16A1, DCK, APBB3, CNGA2, RAB39A, FANCA, NDUFB6, CPSF2,
TBX21, FLII, IL1R2, ACTL7B, ETNK1, S100A5, DEF8, TAF11, CIDEB, LIN9, TAFAZZIN, PTOV1, ERAL1, PSMA7, PEX11A, UTP15, CA2, SLC39A13, SLX9, CLSTN3, UBXN1, CREB3L3, SYN1, ADTRP, SLC17A2,
ACOT8, SULT4A1, ASPNAT, RNF145, TRPM6, STAB1, BEST2, NFAT5, UBR4, GAB1, OR4B1, FGL2, RSPH6A, SMPD2, OR52L1, MTFR1L, FRG1, SART3, UCK2, PIGP, LEPROT, MYH7, SH3BGRL, EFCC1, HABP4,
RBMX2, TMEM125, SUPT6H, BARX2, SLC12A7, ENO1, USO1, ELF4, BAIAP2L1, VEPH1, AURKAIP1, SPESP1, SLC6A19, HDGFL2, COQ5, NDE1, CHMP3, RPL7A, ZNF280C, ZC3H11D, PLA2R1, TMEM242, PLAC8, CUL3, MGST2,
LTC4S, IFT172, CNOT6, RHAG, NDUFB8, ADAMTS6, TRPV1, GPR139, IL22RA1, PLET1, MSH3, SGSM3, ACTR1A, C1orf74, DUSP2, FAU, ZDHHC21, RHOJ, TNS1, DBP, ABCB8, TAF7L, PLEKHA8, TMEM63A, PGM3,
CHM, CATSPERD, MAPRE1, SHANK2, CCT4, CYP2S1, HEATR6, NR2E3, SNRPD1, PLCL1, TSSK3, APLP2, TMEM43, TMC1, SLC1A7, BMP6, DBX2, MLXIPL, MAST4, RPL27A, SLC30A9, EZH1, TADA2B, FBXL15, PELI3,
FA2H, PIGF, RTN4IP1, PCDHA2, CCDC92, CDC42EP5, PSMB2, GGCT, RRP15, PRKCI, RAB13, TM7SF2, NOL9, ESPL1, SDF4, STAMBPL1, CTRL, TNFRSF14, GABARAP, H1-2, PPP1R14B, BTK, HDLBP, SNURF, APC2,
AKT1S1, ECH1, CASP8AP2, FLOT2, MED19, TOR1AIP1, ELL3, CCL17, RELB, BRAT1, GKAP1, ALDH9A1, DEPDC7, GRIN3B, ISCA2, PREB, WDR72, USP49, TBCD, SLC35F6, PMM1, PPP2R3C, SLC25A31, ATP2B3, NDUFAF7,
NSD2, RAP2C, SPRYD3, SAMD12, UBE3C, NHLH1, SZRD1, TSPAN17, NPBWR1, SLC51A, CETN2, DHX34, BPNT2, WNT3A, SLC38A1, CPTP, TMEM45A, KLC4, PRELID3A, SLC26A3, THOC3, KIAA2013, TP53INP1, FBXW8, TTPA,
ITPR3, MCM6, JPT2, FAM170A, NOD2, SMPDL3A, DND1, PRDM4, KCNA3, RGL3, CREBL2, SNX14, WT1, ANGPTL1, CHMP2A, WDR89, JAM3, CSNK2B, CCNB2, SEMA3B, SLC20A1, CISD1, ARHGAP30, DLK1, ALG1,
HTATIP2, LMBR1L, CDKAL1, LRRC8A, FABP5, NDUFAF3, ZFP28, TBC1D8B, MRPS34, LYG2, VAT1L, OR2C1, C1QL4, PTPRCAP, TLX2, TDRD1, HES6, CNIH1, YOD1, ROMO1, TBX15, DCUN1D1, PAQR7, CD96, DEGS2,
TMEM184B, IL6R, CD48, SUPT5H, ZNF687, GARIN5B, CCM2, ABHD11, FJX1, OR2T6, XRN2, TMEM237, CEP164, KLHL25, ZNF790, ADCYAP1R1, NUCB1, EIF2S2, MIER2, CABP4, UGT1A6, CACNG1, KRT35, HIKESHI, TOR4A,
SYTL5, TALDO1, KANSL2, IMMP2L, C10orf88, CMPK1, NUS1, PGLYRP1, MORN3, AOC3, HMOX1, UBQLN1, KCP, CCDC184, PKD2L1, PGC, EIF5A, FHIP2A, AEN, SEM1, TPCN1, C16orf95, RTL8C, ACTA2, IMPG1,
FIG4, ZFHX4, DFFA, C2orf42, MARS1, IFNG, SLC16A4, TRIM36, RBKS, NODAL, HES7, RPS11, C6orf120, PLEKHS1, HDHD2, NCOA4, HDAC3, ZNF667, MEGF8, MAG, PCDHAC1, MOS, LIN7C, FAM221A, POP5,
DPYSL2, THAP2, C17orf67, SLCO2A1, WNT8B, TLE6, ERICH3, LLGL2, ATP10B, KBTBD11, INHBE, SLC9A5, METTL21A, PHYHIPL, EXOSC3, CYBC1, ATP5F1A, DNAJC5B, SYAP1, VARS1, PGAP4, STMN4, MYBPHL, TAAR6, RASGRP3,
MBD5, EPS15, PSENEN, RNF115, PLCZ1, FBXO32, CCDC66, GABPA, SMG8, ATP6V1G2, TPST2, BCAR1, TAPBP, POU4F1, MYRFL, UBL5, IRGQ, CD226, HOXD10, PDGFRL, KATNB1, BCKDK, SINHCAF, PEX11B, SERPINB1,
CCDC34, CZIB, CTRC, ACAT2, LYPD4, NRG4, SCAPER, SLCO6A1, ADH7, IMPG2, FGD4, ETAA1, GNGT1, CAT, SRPRA, MND1, SNF8, MSH6, DLX5, PCDHGA3, TNK1, KRT75, MED21, ALLC, LRP11,
SLFN5, EQTN, TUT4, MAD2L1, GRAP2, SGCZ, UQCR11, NLRX1, KERA, GPRIN2, ZNF665, PYROXD1, CDCA5, ANKRD11, FAM227A, DENND2C, ELAC2, LMCD1, KAT5, SOX13, SACM1L, AKR1D1, CSHL1, NOL12, AIRE,
GPHA2, ASB5, DNAJC6, OXA1L, TRIP11, PLEKHB2, MED4, CHD6, NAA60, CD248, ZNF628, HSF2, TMEM25, CMTM4, H3C8, CXCL3, ZBTB7A, TPPP3, GFPT2, IL17RC, SPATA6, GYG1, FFAR4, SCNN1B, SMAP2,
XPNPEP2, CNDP1, FHIT, FNDC11, DENND4A, PNKD, IL12RB1, EID1, PATL2, WFIKKN1, LRRC59, AGPAT3, IDH3G, NUP153, TMC4, ADAM11, CDYL2, GFAP, MTRF1L, PCBD2, AKR1C3, CHRNB3, SLC25A22, RPS6KL1, ELAVL2,
CASKIN2, ANO2, FMN1, LY6G6D, YPEL5, BABAM2, RPL17, NAGA, NKAIN3, THAP1, NHS, GJB5, CD93, SFT2D2, PSMD1, GCAT, RSU1, NEFL, NAPRT, FANCD2OS, PALB2, MED31, ADGB, EGLN1, GLTP,
CEP162, TMCO1, TIGAR, SYT13, FGGY, EIF2AK1, TIMM29, SCNM1, TNNT3, RAB11FIP5, GHRHR, THUMPD2, EDEM1, ANKRD6, LNX2, APOC2, GNG3, CAPN3, RASSF5, SETBP1, DENND6A, DCTN3, DYDC2, SLC25A24, ZNF3,
FBP1, SUOX, TRIM21, PNPLA5, DDX51, RNF7, NXPE3, PRDX2, TFPT, DSC1, HTR2B, ATP5F1D, AP5Z1, SPMIP8, SESTD1, TESK1, MARK4, TEX30, TTC28, DPP6, C8orf58, UBE2O, SEC11C, ACTB, KCNA6,
CD180, PLAAT5, HOGA1, ABHD4, LNPEP, NDUFA3, UCK1, CAV1, EIF4E2, CACYBP, SMPX, CEL, ZNF827, DHX57, APAF1, EGFL8, RAB44, NCOA7, EXOG, BACC1, FAM135A, GPT, SLC7A6OS, TMEM248, ZDHHC22,
EARS2, NELFB, LRRN4, DUOXA1, IQCF1, HNRNPAB, CIAPIN1, FOXR1, TMEM225, ADSS2, DSE, RPS7, FOXF1, SRP72, SLC24A4, CMTM3, DNAJA2, RBBP4, COG6, DDR1, NPRL3, RHOG, ARL2, ZNF358, PDXK,
AFF1, ACTR3, CLYBL, RAB3GAP1, HOXD8, EVX1, STK3, COXFA4L2, BPIFB1, FGF19, RABAC1, DSC2, COX16, REG3A, NDUFS8, BCAT2, LCN9, MRGPRG, ZNF142, EGFL6, DNLZ, ARMCX5, DCUN1D4, ST8SIA4, NATD1,
LRSAM1, RUBCNL, NUAK1, CLDND1, TRIB3, CCDC54, WNT9A, ADCY3, TBC1D32, LIAS, SSBP3, SYT4, DAZAP2, ADSS1, MARCO, TPT1, SLC7A2, ASB13, GPX2, KCNE3, CTNNA3, LMX1B, DNAJC17, NDUFA6, RTL4,
TMOD1, GNG10, ADAMTS14, UQCRQ, SHE, RPS12, DNAJB4, WIPF1, LSM14B, RASA2, SLC6A6, LPIN1, CCDC124, TUBB1, ERCC6L, VAC14, TSHB, JUNB, COXFA4L3, NKRF, PTCD2, SELP, GSR, ZNRF1, DIP2C,
PFDN2, MASP2, COA8, NPHP4, LRRC34, MYO9B, TEX28, ADI1, CFAP161, BNIP3L, BRD8, LMNA, NMRK1, ZNF48, SSR4, ZNF235, PDZK1IP1, CDCA4, ZDHHC9, SYNRG, TPH2, IGF2BP3, CETN3, TBC1D12, MAP1A,
ACLY, EMC10, PLEKHG3, DERL3, PRSS36, HSD17B13, C22orf23, SHD, SQLE, BDKRB2, CKAP2L, SERPING1, TAF1D, RBFA, PRKCSH, MICB, IDH1, NAPEPLD, TBC1D9B, PPP3R2, GREB1, RNF10, TOR2A, CD302, FBXO2,
ZFYVE19, IFT27, DDC, HAX1, KRT36, ATP2C2

Low expression (217):
H2AZ2 CLPSL2 PLAU S100A8 C11orf68 CCR2 ANKRD45 ZMAT1 SEMA3F SNTB2 ALPL ACTRT3 MRI1 PDXP FHIP1B TRPA1 ARHGAP45 SARS2 PSMD4 PHC1 LAMC1 DIABLO CD68 CA12 SNAI2
FOXP3 LRRC43 PCED1B HP EXOC3L4 CCL24 CTNNB1 AGBL5 CIB4 TM4SF1 SYNPR TTC13 ZYG11A CENPK ALPK1 SYT1 CCR5 IL23A GET3 EP300 CD38 PER2 SLC2A12 DMRTC2 EFCAB6
INSRR AP3S1 DLX3 SLC60A1 LINGO3 NUP35 LANCL1 PLEKHA2 NCAPH SLC24A3 TXNDC9 LTBP4 PRPF8 PCSK5 HR DUSP3 TCAP IER5L OSBPL11 DPH2 CCDC14 PLEKHA4 EDNRB AREG NCK1
ATXN7L2 TET3 ARRB2 SPINDOC SEC61A1 CD200R1L DOCK4 MED12L PGPEP1 TNXB PPT2 MTCL1 CBR3 CHRNA10 TMEM132A NSG2 DNAJC28 SNX13 IFRD1 IL21R MAP3K2 TAFA2 SLC19A3 BRWD1 DKC1
DUSP9 AKAP10 ZMYM6 GMIP KCTD11 MYO1B MED30 RUMY1 SBNO1 SASH1 TCF4 ARHGAP29 WFS1 H2BW2 ITPKA POU3F2 NUP214 PGM2L1 SLC39A7 TTC36 TFAP2B DTX4 HMGN1 PRKG1 QTRT2
FBXL3 VAMP7 UCN EFCAB14 RASSF10 RANGAP1 PCID2 BGN CTHRC1 EDEM2 SCAI COQ4 TUBGCP2 RPS18 PNP OR1L8 SNX18 LONRF3 CCDC68 BTF3L4 RPL7 PDZD11 BOP1 ATP6V1D OR1B1
FIGLA ST8SIA6 PTPRB ZNF91 KCNIP3 PCDHB4 OR2AG1 SLC17A9 RRAGD TTYH1 ZNF606 PLAGL1 MAN2C1 CBFA2T2 SRFBP1 ATAT1 PDHA1 MMD ZFYVE27 GFOD2 GPT2 GID8 GNB4 TRIM40 FBXL5
KRT18 HNRNPLL RAP1B PFKL STK25 DNAAF11 SNAPC3 RANBP9 CDK13 MANSC1 RPL37 RTBDN HMG20A LZTS2 USF1 UBL3 RARB FZD5 SLC43A3 ZNF239 ZNF335 TMEM138 RELA DTX3 DTNB
INTS14 KIF2B AFAP1L1 RAP2B CDC42BPA LYPD5 WDR13 ZCCHC24 SYNJ2 PABIR1 TRAPPC2 LEPROTL1 SHISA7 FGFBP1 MADD SLC16A2 SAMD7
